FRMD6
Homo sapiens, miEAA, NPInter mature

microRNAs (22):
hsa-miR-1251-5p, hsa-miR-125b-2-3p, hsa-miR-1276, hsa-miR-1283, hsa-miR-1305, hsa-miR-140-3p, hsa-miR-146a-3p, hsa-miR-146b-3p, hsa-miR-183-3p, hsa-miR-2113, hsa-miR-22-3p, hsa-miR-3130-3p, hsa-miR-3133, hsa-miR-3185, hsa-miR-335-3p, hsa-miR-4258, hsa-miR-4264, hsa-miR-448, hsa-miR-516b-3p, hsa-miR-541-3p, hsa-miR-548u, hsa-miR-583
